Organism: Saccharomyces cerevisiae S288C
Source: Gene Ontology annotations
Aspect: cellular component
Evidence codes: IDA direct assay

Genes annotated directly (2):
- RGA1 (GTPase-activating protein RGA1): located in, IDA PMID:29074565
- CWP1 (Cwp1p): located in, IDA PMID:16672383

GO term: cellular birth scar
Crater-like ring of chitinous scar tissue located on the surface of the daughter cell, in budding fungi, at the site of separation from the mother cell. It is formed after the newly emerged daughter cell separates, thereby marking the site of cytokinesis and septation.
Identifier: GO:0071597
Parent terms: is a cellular anatomical structure; part of fungal-type cell wall
